Abnormal primary tooth morphology
Homo sapiens, Human Phenotype Ontology gene annotations

Any abnormality of the primary tooth.

Identifier: HP:0006481
Synonyms: Abnormality of baby teeth; Abnormality of deciduous teeth; Abnormality of milk teeth; Abnormality of primary teeth
Parent terms: is a Abnormal dental morphology
Child terms with annotated genes: Delayed eruption of primary teeth (18); Widely spaced primary teeth (6); Premature loss of primary teeth (22); Persistence of primary teeth (30); Abnormal primary molar morphology (13); Microdontia of primary teeth (10)

Genes with this phenotype in their diseases (4):
- B4GALT7 (beta-1,4-galactosyltransferase 7): B4GALT7-related spondylodysplastic Ehlers-Danlos syndrome (ORPHA:75496, occasional)
- HNRNPK (heterogeneous nuclear ribonucleoprotein K): Neurodevelopmental disorder-craniofacial dysmorphism-cardiac defect-skeletal anomalies syndrome due to a point mutation (ORPHA:453504, occasional); Neurodevelopmental disorder-craniofacial dysmorphism-cardiac defect-skeletal anomalies syndrome due to 9q21.3 microdeletion (ORPHA:352665, occasional)
- PURA (purine rich element binding protein A): PURA-related severe neonatal hypotonia-seizures-encephalopathy syndrome due to a point mutation (ORPHA:438216, occasional)
- WNT10A (Wnt family member 10A): odonto-onycho-dermal dysplasia (OMIM:257980, 5/11); tooth agenesis, selective, 4 (OMIM:150400, 6/12)

Further genes annotated to more specific terms (81):
ALPL, ANKH, BCOR, C1R, C1S, CA2, CAMK2B, CBFB, CLCN7, CSTB, CTSC, CTSK, DVL1, EDA, EDAR, EDARADD, EDNRA, EHMT1, ERCC1, ERCC4, ERCC6, ERCC8, FAM111A, FERMT1, FGFR1,
FGFR2, FIG4, FLNA, GJA1, GREM2, IKBKG, IL6ST, IRF6, ITPR3, KCNJ2, KCNJ5, KDF1, KDM6A, KIF7, KMT2D, LEMD2, LMNA, LRP6, MAU2, MED16, MSX1, NDUFB11, OSTM1, PAX9, PCGF2,
PRKD1, PTH1R, PUS7, RAB23, RAI1, RHOA, RNF113A, RUNX2, SFRP4, SMARCAL1, SNRPN, SNX10, SRCAP, STAT3, SUMO1, TCIRG1, TFAP2B, TGFA, TM2D3, TMCO1, TNFSF11, TRAF6, UBR1, VAC14, VDR,
WDR26, WNT10B, WNT5A, ZBTB7A, ZFX, ZMPSTE24
